autophagy of mitochondrion (GO:0000422)
Drosophila melanogaster, FlyEnrichr library GO Biological Process GeneRIF Predicted zscore

Set type: genes predicted for the term from their co-expression with genes already linked to it

Genes (109):
Acam, ACC, Acp26Aa, Alas, atl, ATP7, bb8, bel, betaTub85D, bru1, capu, Cdc7, Cdlc2, CG10298, CG14740, CG33791, CG6178, chb, CLIP-190, Clk, cmb, CSN1a, Cul3, cup, CYLD,
Drp1, Duba, eIF4E3, Eno, Erk7, exu, fab1, Fancm, fbl, garz, HDAC6, hmw, Hsp60C, Idh, jar, Kank, Kap-alpha1, kat-60L1, kermit, Klp59C, Klp59D, knon, Lasp, lilli, Lkb1,
lobo, Lpin, LpR1, mAcon1, MCPH1, Men, mfrn, mib2, mil, mino, Miro, Mlp84B, mlt, Mpc1, Mst77F, mxt, Npl4, orb, orb2, Pcyt2, Pdk1, Pen, Pi4KIIalpha, Pkd2, poe,
Prosalpha4T1, Prosalpha6T, ProtB, Rhau, RhoGEF3, Rim2, Root, Sac1, sls, Srpk79D, Strip, svp, sws, Tango1, Taz, tio, toc, Tps1, Trap1, twin, Ube3a, Ubi-p63E, Ucp4C, Usp47, Usp7,
Usp8, vis, Vps8, wash, Wnk, YME1L, yuri, Zasp52, Zasp66
